Gene set: mrap
Organism: Homo sapiens
Source: Harmonizome dataset GeneRIF Biological Term Annotations
Set type: biological term
Association: gene-biological term associations from literature-supported statements describing functions of genes
Measurement: association by literature curation
melanocortin 2 receptor accessory protein. This gene encodes a melanocortin receptor-interacting protein. The encoded protein regulates trafficking and function of the melanocortin 2 receptor in the adrenal gland. The encoded protein can also modulate signaling of other melanocortin receptors. Mutations in this gene have been associated with familial glucocorticoid deficiency type 2. Alternatively spliced transcript variants have been described. [provided by RefSeq, Dec 2009] (NCBI Entrez Gene Database, 56246)

Genes (5):
- MC2R (melanocortin 2 receptor)
- MRAP (melanocortin 2 receptor accessory protein)
- MRAP2 (melanocortin 2 receptor accessory protein 2)
- POMC (proopiomelanocortin)
- STAR (steroidogenic acute regulatory protein)
